regulation of timing of cell differentiation
Mus musculus, Gene Ontology annotations

The process controlling the activation and/or rate at which relatively unspecialized cells acquire specialized features. Any process that modulates the rate, frequency or extent of the XXX at a consistent predetermined time point during its development.

Identifier: GO:0048505
Parent terms: is a regulation of development, heterochronic; is a regulation of cell differentiation
Child terms with annotated genes: inhibition of neuroepithelial cell differentiation (3); regulation of timing of neuron differentiation (5)
Aspect: biological process
Evidence codes: IMP mutant phenotype

Genes annotated directly (6):
- Fgf9 (fibroblast growth factor 9): acts upstream of or within, IMP PMID:17544391
- Gdpd5 (glycerophosphodiester phosphodiesterase domain containing 5): acts upstream of or within, IMP PMID:22951639
- Hes1 (hes family bHLH transcription factor 1): acts upstream of or within, IMP (occurs in adenohypophysis) PMID:17015435; IMP (occurs in telencephalon) PMID:8543157
- Pax6 (paired box 6): acts upstream of or within, IMP PMID:9828088
- Rbpj (recombination signal binding protein for immunoglobulin kappa J region): acts upstream of or within, IMP (occurs in adenohypophysis) PMID:17015435
- Serpine2 (serine (or cysteine) peptidase inhibitor, clade E, member 2): acts upstream of or within, IMP (occurs in cerebellar cortex) PMID:17409116

Further genes annotated to more specific terms (6):
Nr2e1, Ascl1, Nodal, Hes3, Sox5, Msx1
